response to insecticide
Mus musculus, Gene Ontology annotations

Any process that results in a change in state or activity of a cell or an organism (in terms of movement, secretion, enzyme production, gene expression, etc.) as a result of an insecticide stimulus. Insecticides are chemicals used to kill insects.

Identifier: GO:0017085
Parent terms: is a response to toxic substance
Child terms with annotated genes: insecticide metabolic process (1); response to DDT (1); response to pyrethroid (3)
Aspect: biological process
Evidence codes: IEA electronic annotation; ISO sequence orthology

Genes annotated directly (1):
- Nr4a2 (nuclear receptor subfamily 4, group A, member 2): acts upstream of or within, ISO PMID:8737662

Genes annotated directly: involved in, IEA (4):
- Map1b (microtubule-associated protein 1B)
- Star (steroidogenic acute regulatory protein)
- Inhbb (inhibin beta-B)
- Cpox (coproporphyrinogen oxidase)

Further genes annotated to more specific terms (5):
Ccnb1, Cyp1a1, Scn1b, Scn2b, Scn3a
